Curated Gene Ontology annotations of one organism
Evidence codes: IPI physical interaction

protein binding (molecular function, GO:0005515)
- GP (Envelope glycoprotein): enables, IPI with UniProtKB:Q10589 PMID:19179289; enables, IPI with UniProtKB:O15118 PMID:26771495

Organism: Zaire ebolavirus
